Disease: congenital bilateral absence of vas deferens
Species: Xenopus laevis
Database: Alliance of Genome Resources disease annotations
Description: A male infertility that is characterized by bilateral absence of the vas deferens resulting in obstroctive azoospermia and male infertility.
Identifier: DOID:0111862
Synonyms: absence of vas deferens; absent vasa; CAVD; CBAVD; congenital absence of vas deferens; congenital aplasia of vas deferens
Parent terms: is a X-linked monogenic disease; is a physical disorder; is a azoospermia
Child terms with annotated genes: X-linked congenital bilateral absence of vas deferens (2); autosomal recessive congenital bilateral absence of vas deferens (2)
Evidence codes: IEA electronic annotation

Associated genes (2):
- cftr.L (cystic fibrosis transmembrane conductance regulator L homeolog): implicated via orthology, IEA based on CFTR (Hsa)
- cftr.S (cystic fibrosis transmembrane conductance regulator S homeolog): implicated via orthology, IEA based on CFTR (Hsa)

Further genes annotated to more specific terms (2):
adgrg2.L adgrg2.S
